Organism: Caenorhabditis elegans
Source: Gene Ontology annotations
Aspect: molecular function
Evidence codes: IEA electronic annotation

Genes annotated directly (1):
- kqt-3: enables, IEA

Further genes annotated to more specific terms (75):
- B0310.1 (uncharacterized protein)
- ccb-1 (Guanylate kinase/L-type calcium channel beta subunit domain-containing protein)
- ccb-2 (SH3 domain-containing protein)
- clhm-1 (Calcium homeostasis modulator protein)
- egl-19 (Voltage-dependent L-type calcium channel subunit alpha)
- egl-2
- egl-23 (Potassium channel domain-containing protein)
- egl-36
- exp-2 (BTB domain-containing protein)
- irk-1 (Inward rectifier potassium channel irk-1)
- irk-2 (Inward rectifier potassium channel irk-1)
- irk-3 (IRK_C domain-containing protein;Inward rectifier potassium channel C-terminal domain-containing protein)
- kqt-1
- kqt-2 (Ion transport domain-containing protein)
- kvs-1 (BTB domain-containing protein)
- kvs-2 (BTB domain-containing protein)
- kvs-3 (BTB domain-containing protein)
- kvs-4
- kvs-5 (BTB domain-containing protein)
- shk-1
- shl-1 (BTB domain-containing protein)
- shw-1 (BTB domain-containing protein)
- shw-3 (BTB domain-containing protein)
- slo-1 (BK channel;Calcium-activated potassium channel slo-1)
- slo-2 (RCK N-terminal domain-containing protein)
- stg-1 (STarGazin (mammalian calcium channel) homolog)
- sup-9 (Two pore potassium channel protein sup-9)
- tag-180 (VWFA domain-containing protein)
- tax-4 (Cyclic nucleotide-gated channel)
- twk-1 (Potassium channel domain-containing protein)
- twk-10 (Potassium channel domain-containing protein)
- twk-11 (Potassium channel domain-containing protein)
- twk-12 (TWiK family of potassium channels protein 12)
- twk-13 (Potassium channel domain-containing protein)
- twk-14 (Potassium channel domain-containing protein)
- twk-16 (Potassium channel domain-containing protein)
- twk-18 (TWiK family of potassium channels protein 18)
- twk-2 (Potassium channel domain-containing protein)
- twk-21 (Potassium channel domain-containing protein)
- twk-22 (Potassium channel domain-containing protein)
- twk-23 (Potassium channel domain-containing protein)
- twk-24 (Potassium channel domain-containing protein)
- twk-25 (Potassium channel domain-containing protein)
- twk-26 (Potassium channel domain-containing protein)
- twk-28 (Potassium channel domain-containing protein)
- twk-29 (Potassium channel domain-containing protein)
- twk-3 (Potassium channel domain-containing protein)
- twk-30 (Fibronectin type-III domain-containing protein)
- twk-31 (Potassium channel domain-containing protein)
- twk-32 (Fibronectin type-III domain-containing protein)
- twk-33 (Potassium channel domain-containing protein)
- twk-34 (Potassium channel domain-containing protein)
- twk-35 (Potassium channel domain-containing protein)
- twk-36 (Potassium channel domain-containing protein)
- twk-37 (Potassium channel domain-containing protein)
- twk-39 (Potassium channel domain-containing protein)
- twk-4 (Potassium channel domain-containing protein)
- twk-40 (Potassium channel domain-containing protein)
- twk-42 (Potassium channel domain-containing protein)
- twk-43 (Potassium channel domain-containing protein)
- twk-44 (Potassium channel domain-containing protein)
- twk-45 (Potassium channel domain-containing protein)
- twk-46 (Two pore potassium channel protein sup-9)
- twk-47 (Potassium channel domain-containing protein)
- twk-48 (Potassium channel domain-containing protein)
- twk-49 (Potassium channel domain-containing protein)
- twk-5 (Potassium channel domain-containing protein)
- twk-6 (Potassium channel domain-containing protein)
- twk-7 (TWiK family of potassium channels protein 7)
- twk-8 (Potassium channel domain-containing protein)
- twk-9 (Potassium channel domain-containing protein;TWiK family of potassium channels protein 9)
- unc-103
- unc-2 (Voltage-dependent calcium channel type A subunit alpha-1)
- unc-36 (Voltage-dependent calcium channel unc-36)
- unc-58 (Potassium channel domain-containing protein;Uncoordinated protein 58)

GO term: voltage-gated monoatomic cation channel activity
Enables the transmembrane transfer of a cation by a voltage-gated channel. A cation is a positively charged ion. A voltage-gated channel is a channel whose open state is dependent on the voltage across the membrane in which it is embedded.
Identifier: GO:0022843
Parent terms: is a voltage-gated monoatomic ion channel activity; is a monoatomic cation channel activity
Child terms with annotated genes: voltage-gated calcium channel activity (8); voltage-gated potassium channel activity (69)
